Organism: Sus scrofa
Source: Gene Ontology annotations
Aspect: molecular function
Evidence codes: IBA biological aspect of ancestor; IEA electronic annotation

Genes annotated directly (3):
- LIPC (lipase C, hepatic type): enables, IBA
- LPL (lipoprotein lipase): enables, IBA; IEA
- VLDLR (very low density lipoprotein receptor): enables, IBA; IEA

Genes annotated directly: enables, IEA (6):
ABCA1, HSPD1, LRP8, PCSK9, SCARB1, TREM2

Further genes annotated to more specific terms (1):
- LCAT (lecithin-cholesterol acyltransferase)

GO term: apolipoprotein binding
Binding to an apolipoprotein, the protein component of a lipoprotein complex.
Identifier: GO:0034185
Parent terms: is a protein binding
Child terms with annotated genes: apolipoprotein A-I binding (5)
